# D-xylose reductase (NADPH) activity

Organism: Aspergillus nidulans FGSC A4
Source: Gene Ontology annotations
Aspect: molecular function
Evidence codes: IEA electronic annotation

Catalysis of the reaction: xylitol + NADP+ = D-xylose + NADPH + H+.

Genes annotated directly: enables, IEA (15):
ANIA_11030, ANIA_07708, ANIA_01679, ANIA_02801, ANIA_05986, gcy1, xyrA, ANIA_02515, akr1, ANIA_07954, ANIA_10499, ANIA_04829, ANIA_04114, ANIA_05109, gldB

Identifier: GO:0032866
Synonyms: D-xylose:NADP reductase activity
Parent terms: is a aldose reductase (NADPH) activity
